AP3B2
Homo sapiens, Harmonizome dataset Pathway Commons Protein-Protein Interactions

adaptor-related protein complex 3, beta 2 subunit. Adaptor protein-3 (AP3) is a heterotetrameric vesicle-coat protein complex. Some AP3 subunits are ubiquitously expressed, whereas others are expressed exclusively in neurons. The neuron-specific AP3 complex, which includes AP3B2, is thought to serve neuron-specific functions such as neurotransmitter release (Grabner et al., 2006 [PubMed 16788073]).[supplied by OMIM, Mar 2008] (NCBI Entrez Gene Database, 8120)

Link: http://www.ncbi.nlm.nih.gov/gene/8120
Set type: interacting protein
Association: protein-protein associations from low-throughput or high-throughput protein-protein interaction data
Measurement: association by data aggregation

Genes (177):
TUBB2A, EIF4B, RPS3, ARHGAP21, MAP3K1, ACTB, RBM10, RPL7A, ARR3, SF3B1, CDK7, GSN, YWHAB, CSNK1A1, PPM1A, BSN, RPL30, HDAC2, CDK13, ARHGEF11, RPL19, THRAP3, FLNA, CAPN1, RPL31,
PKM, HSPA6, IGF2BP1, YBX1, VIM, H2AC21, SRPK2, ERH, ZRANB2, MYH9, BCLAF1, RPS3A, ARHGEF12, RPLP1, RPL22, RPL26, AFDN, PHKA2, HNRNPK, CLTA, MAP3K14, HNRNPA1, DGKZ, YWHAG, CALM1,
ANXA2, KPNB1, HNRNPH1, GAPDH, PPM1B, ARHGEF6, SRRM2, BOLA2, TMOD3, ARHGAP17, RPL7, NSUN2, POLR1C, RPLP0, RPL11, XRCC6, CLTC, CSNK2A1, ARRB2, H1-10, CDK4, SPIN1, TAB1, HSPA5, HNRNPU,
AP2A1, HNRNPD, PAK5, CUL5, RPS19, RANGAP1, TUBB3, CHUK, CTNNA1, AP2B1, NUCLEOLIN, POLR2E, LRP11, MOB1A, MAPK1, DDX3X, EIF2AK4, MYO1C, EEF1A2, PPIA, UBB, SNRPD2, RPS4X, TCOF1, DGKE,
RPL21, ALYREF, MYL6, DDX5, H1-1, SPTAN1, EPB41L3, STK38, SNRPD1, DHX15, HSP90AB1, TRIM28, PPP1R12A, H2AX, CLTB, VCP, ARRB1, POLR1A, ATM, NOP56, RPL36, NOLC1, CDK3, RPL4, ADAP1,
RPS17, SPIN3, S100A9, CSN2, RPL18, RPLP2, NPM1, PRP4K, PDE4D, CPNE1, ACTC1, SF3B2, SFPQ, H1-2, NOP10, RPA1, TUBA4A, TUBA3C, HNRNPM, TUBA1C, AP3S1, PIK3C2A, LEO1, WEE1, CAMK2D,
HSPA1L, SAG, RAB11FIP5, VPS35, WDR77, MYOCD, CENPF, MAP3K7, RPL35, PPP2R1A, UBC, PABPC1, RPL35A, TMPO, HTATSF1, RPL12, HSPA8, PRMT5, CFL1, NONO, HSPA1B, AP2A2, CSNK1A1L, TUBB4B, SCYL2,
EEF1A1, STAT1
